# embryonic axis specification

Organism: Arabidopsis thaliana
Source: Gene Ontology annotations
Aspect: biological process
Evidence codes: IGI genetic interaction; IMP mutant phenotype

The establishment, maintenance and elaboration of a pattern along a line or a point in an embryo.

Genes annotated directly (6):
- AT1G10717 (EMBRYO SURROUNDING FACTOR-like protein): involved in, IMP PMID:24723605
- AT1G10745 (maternally expressed family protein): involved in, IMP PMID:24723605
- AT1G10747 (maternally expressed family protein): involved in, IMP PMID:24723605
- GRV2 (DNAJ heat shock N-terminal domain-containing protein): involved in, IMP PMID:17259264
- VPS46.1 (vacuolar protein sorting 46.1): acts upstream of or within, IGI with VPS46.2 PMID:19304934
- VPS46.2 (SNF7 family protein): acts upstream of or within, IGI with VPS46.1 PMID:19304934

Further genes annotated to more specific terms (9):
RPK1, emb2746, SRD2, PIN7, WRKY2, WOX2, RPK2, GN, MP

Identifier: GO:0000578
Parent terms: is a axis specification; is a embryonic pattern specification
Child terms with annotated genes: longitudinal axis specification (9)
